Organism: Rattus norvegicus
Source: Reactome, Enrichment Map gene sets
Note: members projected from human orthologs

Genes (16):
- Dpysl2 (dihydropyrimidinase-like 2)
- Cdk5r1 (cyclin-dependent kinase 5 regulatory subunit 1)
- Plxna4 (plexin A4)
- Fyn (FYN proto-oncogene, Src family tyrosine kinase)
- Nrp1 (neuropilin 1)
- Crmp1 (collapsin response mediator protein 1)
- Plxna1 (plexin A1)
- Sema3a (semaphorin 3A)
- Dpysl4 (dihydropyrimidinase-like 4)
- Dpysl5 (dihydropyrimidinase-like 5)
- Gsk3b (glycogen synthase kinase 3 beta)
- Plxna3 (plexin A3)
- Dpysl3 (dihydropyrimidinase-like 3)
- Fes (FES proto-oncogene, tyrosine kinase)
- Cdk5 (cyclin-dependent kinase 5)
- Plxna2 (plexin A2)

Pathway: CRMPs in Sema3A signaling
Identifier: R-RNO-399956.1
